myopathy with myalgia, increased serum creatine kinase, and with or without episodic rhabdomyolysis 1
Xenopus laevis, Alliance of Genome Resources disease annotations

A muscular disease characterized by the onset of muscle cramping and stiffness on exertion in infancy or early childhood, although later (even adult) onset has also been reported that has material basis in homozygous or compound heterozygous mutation in the MLIP gene on chromosome 6p12.

Identifier: DOID:0061183
Synonyms: MMCKR1
Parent terms: is a autosomal recessive disease; is a Myopathy with myalgia, increased serum creatine kinase, and with or without episodic rhabdomyolysis
Evidence codes: IEA electronic annotation

Associated genes (2):
- mlip.L (muscular LMNA-interacting protein L homeolog): implicated via orthology, IEA based on MLIP (Hsa)
- mlip.S (muscular LMNA-interacting protein S homeolog): implicated via orthology, IEA based on MLIP (Hsa)
